RPRD1A
Homo sapiens, Harmonizome dataset NURSA Protein-Protein Interactions

regulation of nuclear pre-mRNA domain containing 1A. This gene encodes a cell-cycle and transcription regulatory protein. The encoded protein interacts with the cell cycle inhibitor cyclin-dependent kinase 4 inhibitor B and may function as a negative regulator of G(1)/S phase progression. This protein also forms homo- and hetrodimers with the protein, regulation of nuclear pre-mRNA domain-containing protein 1B, to form a scaffold that interacts with the C-terminal domain of RNA polymerase II subunit B1 and regulates several aspects of transcription. Alternate splicing results in multiple transcript variants. A pseudogene of this gene is found on chromosome 16. [provided by RefSeq, Dec 2014] (NCBI Entrez Gene Database, 55197)

Link: http://www.ncbi.nlm.nih.gov/gene/55197
Set type: interacting protein
Association: protein-protein associations by co-occurrence of proteins in complexes recovered using IP-MS
Measurement: protein complex by immuno-precipitation followed by mass spectrometry

Genes (5):
VCP, ACTR1A, CDC23, STAP2, CDC42BPA
